# GO0051453 regulation of intracellular ph

Organism: Rattus norvegicus
Source: miEAA, miRWalk GO mature

microRNAs (5):
- rno-miR-30c-5p
- rno-miR-30a-5p
- rno-miR-30d-5p
- rno-miR-30b-5p
- rno-miR-30e-5p
